Organism: Mus musculus (genes given as human orthologs)
Source: Harmonizome dataset ENCODE Transcription Factor Binding Site Profiles (part 2 of 2)
Set type: transcription factor binding site profile
Association: gene-transcription factor binding site profile associations by binding of transcription factor near transcription start site of gene in cell line
Measurement: transcription factor DNA-binding by ChIP-seq

Genes, continued:
MRPS28 MRPS30 MRPS31 MRPS35 MRPS5 MRPS7 MRS2 MSH2 MSH3 MSH5 MSL1 MSL2 MSMO1 MSMP MSRB1 MSTO1 MT4 MTA1 MTA2 MTA3 MTCH2 MTCP1 MTERF1 MTERF3 MTERF4
MTF1 MTF2 MTFMT MTFP1 MTFR2 MTG1 MTHFD1 MTHFD1L MTHFD2 MTHFR MTHFS MTHFSD MTIF2 MTMR10 MTMR11 MTMR12 MTMR2 MTMR4 MTNAP1 MTOR MTRF1 MTRFR MTRR MTSS1 MTSS2
MTTP MTX1 MUS81 MUTYH MVD MVK MXD3 MXD4 MXI1 MYBBP1A MYBL1 MYBL2 MYBPC3 MYC MYCBP2 MYD88 MYDGF MYG1 MYL12A MYL12B MYL6 MYL6B MYLK3 MYNN MYO15A
MYO19 MYO1C MYO1G MYO9B MYSM1 MZB1 MZT1 MZT2A N4BP2 NAA10 NAA16 NAA35 NAA38 NAA50 NAA80 NAAA NAB2 NABP1 NABP2 NACA NADK NADK2 NAGK NAGLU NAIF1
NAMPT NANOG NANP NAP1L4 NAPEPLD NAPRT NARF NARS1 NARS2 NASP NAT10 NAT14 NAT8 NAT9 NAXD NAXE NBEAL1 NBEAL2 NBN NBR1 NCAPD2 NCAPD3 NCAPG NCAPG2 NCAPH
NCAPH2 NCBP1 NCBP2 NCDN NCK2 NCLN NCOA2 NCOA4 NCOA5 NCSTN NDC1 NDC80 NDE1 NDST2 NDUFA10 NDUFA11 NDUFA12 NDUFA13 NDUFA2 NDUFA3 NDUFA6 NDUFA9 NDUFAF3 NDUFAF7 NDUFAF8
NDUFB11 NDUFB2 NDUFB5 NDUFB8 NDUFB9 NDUFC2 NDUFS1 NDUFS2 NDUFS3 NDUFS8 NDUFV1 NDUFV3 NEAT1 NECAB2 NECAB3 NEDD4 NEDD8 NEFH NEIL1 NEK1 NEK2 NEK6 NEK7 NEK9 NELFA
NELFB NEMF NEURL2 NEURL3 NEURL4 NF2 NFATC2IP NFATC3 NFE2L1 NFE2L2 NFIC NFKB2 NFKBIA NFKBIL1 NFRKB NFS1 NFX1 NFYA NFYB NGB NGDN NGLY1 NHERF1 NHLRC1 NHLRC2
NHP2 NIBAN1 NIBAN3 NIF3L1 NIFK NINJ1 NIP7 NIPA2 NISCH NIT1 NIT2 NKIRAS1 NKIRAS2 NKPD1 NKTR NLE1 NMD3 NME1 NME2 NME7 NMNAT3 NMRAL1 NMRK1 NMRK2 NMUR1
NOA1 NOAZFP NOC4L NOCT NOL10 NOL11 NOL12 NOL7 NOLC1 NOP10 NOP14 NOP16 NOP2 NOP53 NOP58 NOPCHAP1 NOSIP NOVA1 NOXO1 NPB NPBWR1 NPC1L1 NPC2 NPEPL1 NPFF
NPM1 NPM3 NPPA NPRL2 NR2C2 NR2C2AP NR2E3 NRAS NRDC NRDE2 NRROS NRXN3 NSA2 NSF NSMAF NSMCE4A NSRP1 NSUN2 NSUN3 NSUN4 NSUN5 NSUN6 NT5C NT5C3A NT5DC2
NT5DC3 NTAN1 NTMT1 NTN3 NTNG2 NTSR1 NUB1 NUBP1 NUCKS1 NUCLEOLIN NUDCD1 NUDCD2 NUDT1 NUDT14 NUDT16L1 NUDT17 NUDT19 NUDT2 NUDT21 NUDT22 NUDT5 NUDT6 NUDT8 NUDT9 NUFIP1
NUFIP2 NUMB NUMBL NUP133 NUP155 NUP210 NUP210L NUP35 NUP37 NUP50 NUP54 NUP58 NUP62 NUP85 NUP88 NUP98 NUSAP1 NUTF2 NVL NXF1 NXPE4 NXPH4 OARD1 OAT OAZ1
OBI1 OBP2A OCEL1 ODAD3 ODAD4 ODC1 ODF2L ODR4 OGA OGDH OGFOD1 OGFOD2 OGG1 OIP5 OLA1 OLFML3 OMA1 ONECUT1 ONECUT2 OPA3 OR10K2 OR10S1 OR2B11 OR2Z1 OR5C1
OR6B2 OR6S1 ORAI1 ORAI2 ORAI3 ORC1 ORC2 ORC3 ORC4 ORC5 ORC6 ORMDL1 ORMDL2 ORMDL3 OS9 OSBP OSBPL7 OSCAR OSCP1 OSER1 OSGEP OSM OST4 OSTF1 OSTM1
OTOS OTUB1 OTUD4 OTUD6B OTULIN OVGP1 OXA1L OXLD1 OXNAD1 OXSM P2RX3 P2RX4 P3H1 P4HA1 PA2G4 PABPC1 PABPC4 PABPN1 PACC1 PACS2 PADI6 PAF1 PAFAH1B2 PAFAH1B3 PAGR1
PAICS PAIP2 PAK6 PALB2 PALS1 PAM16 PAN2 PANK1 PANK2 PANX2 PANX3 PAOX PAPSS1 PAQR6 PAQR7 PARD6A PARG PARL PARN PARP11 PARP16 PARP9 PARPBP PARS2 PARVG
PASK PATE1 PATZ1 PAX3 PAXBP1 PAXIP1 PBRM1 PBX2 PBXIP1 PCBD2 PCBP1 PCBP2 PCCA PCDH7 PCDHA1 PCDHA11 PCDHA12 PCDHA2 PCDHA3 PCDHA4 PCDHA5 PCDHA6 PCDHA7 PCDHA8 PCDHA9
PCDHB11 PCDHB12 PCDHB13 PCDHB14 PCDHB15 PCDHB17P PCDHB19P PCDHB6 PCDHGB4 PCED1A PCF11 PCID2 PCIF1 PCLAF PCM1 PCMT1 PCMTD1 PCNA PCNP PCNT PCNX3 PCP2 PCYOX1L PCYT1A PCYT2
PDAP1 PDCD11 PDCD2 PDCD2L PDCD6 PDCD7 PDCL PDE12 PDE1B PDE2A PDE6D PDF PDHX PDIA2 PDIA3 PDIA4 PDIK1L PDK1 PDK2 PDLIM7 PDS5A PDSS1 PDSS2 PDXK PDXP
PDZD8 PEAK1 PEBP1 PEDS1 PEG3 PELO PER1 PER2 PES1 PET117 PEX1 PEX10 PEX11B PEX12 PEX13 PEX16 PFAS PFDN2 PFDN5 PFDN6 PFKFB4 PFKL PFKM PFKP PGAM1
PGAM2 PGAM5 PGAP4 PGBD1 PGD PGF PGGHG PGK1 PGLS PGM2 PGM2L1 PGM3 PGP PGRMC1 PHACTR4 PHAF1 PHB1 PHB2 PHETA2 PHF1 PHF10 PHF12 PHF23 PHF5A PHIP
PHKG1 PHKG2 PHOSPHO1 PHRF1 PHTF1 PHYKPL PI16 PI4K2A PI4KA PI4KB PIAS4 PIBF1 PIDD1 PIEZO1 PIGB PIGG PIGH PIGL PIGN PIGO PIGQ PIGT PIGV PIGW PIK3R1
PIK3R2 PIK3R3 PIM2 PIM3 PIN1 PIP4K2B PIP4K2C PIP4P1 PIP4P2 PIP5K1A PIP5K1C PIP5KL1 PITHD1 PITPNB PITPNC1 PITPNM1 PITRM1 PJA2 PKD2L2 PKLR PKM PKN1 PKN3 PKNOX1 PKP2
PLA2G12A PLA2G2A PLA2G2F PLA2G6 PLAG1 PLAGL2 PLAU PLCH2 PLCXD1 PLEC PLEK PLEKHA2 PLEKHA3 PLEKHA4 PLEKHD1 PLEKHF2 PLEKHN1 PLGRKT PLIN2 PLIN3 PLIN4 PLK1 PLK4 PLPBP PLPP5
PLRG1 PLSCR1 PLSCR3 PLVAP PMEL PMF1 PMM1 PMM2 PMPCA PMS1 PMS2 PNISR PNKP PNLDC1 PNMA1 PNN PNO1 PNP PNPLA6 PNPLA7 PNPLA8 PNPO PNPT1 PNRC1 PNRC2
POC1A PODXL2 POFUT1 POFUT2 POFUT4 POGLUT2 POLA2 POLD1 POLD2 POLD3 POLDIP3 POLE POLE3 POLE4 POLG2 POLI POLM POLN POLR1A POLR1B POLR1C POLR1F POLR1G POLR2A POLR2B
POLR2D POLR2E POLR2F POLR2G POLR2I POLR2J POLR2L POLR3B POLR3D POLR3E POLR3G POLR3K POMK POMP POMT1 POMT2 PON2 PON3 POP7 POT1 POU2F1 POU4F1 PPA2 PPARGC1B PPAT
PPCDC PPCS PPEF2 PPFIA3 PPIA PPID PPIE PPIF PPIH PPIL2 PPIL3 PPIL4 PPIL6 PPIP5K2 PPM1A PPM1D PPM1G PPME1 PPOX PPP1CA PPP1CB PPP1CC PPP1R11 PPP1R12B PPP1R12C
PPP1R13L PPP1R14B PPP1R15A PPP1R15B PPP1R18 PPP1R2 PPP1R21 PPP1R35 PPP1R37 PPP1R7 PPP1R8 PPP1R9B PPP2CA PPP2R1A PPP2R1B PPP2R3C PPP2R5A PPP2R5C PPP3CA PPP4C PPP4R3A PPP4R3B PPP5C PPP6R1 PPRC1
PQBP1 PRADC1 PRAM1 PRAMEF8 PRC1 PRCP PRDM11 PRDM15 PRDX1 PRDX2 PRDX3 PRDX4 PRDX6 PREB PRELID1 PRELID3B PRIM2 PRIMA1 PRIMPOL PRKACA PRKAG1 PRKAR1B PRKAR2B PRKCSH PRKD2
PRKDC PRKG1 PRLH PRMT1 PRMT2 PRMT2IP PRMT3 PRMT5 PRMT6 PRMT7 PRNP PROB1 PRODH PRORP PRPF19 PRPF3 PRPF31 PRPF38A PRPF38B PRPF4 PRPF40A PRPF6 PRPF8 PRPSAP1 PRR11
PRR12 PRR13 PRR14 PRR14L PRR15L PRR22 PRR3 PRR30 PRR7 PRRC2A PRRC2B PRRC2C PRRG2 PRRT2 PRSS38 PRSS42P PRSS53 PRSS56 PRUNE1 PSAP PSAPL1 PSAT1 PSD PSEN1 PSENEN
PSIP1 PSMA3 PSMA5 PSMA6 PSMA7 PSMB1 PSMB10 PSMB2 PSMB3 PSMC1 PSMC2 PSMC3 PSMC3IP PSMC5 PSMD12 PSMD2 PSMD4 PSMD5 PSME3 PSME4 PSMG1 PSMG2 PSMG3 PSMG4 PSPC1
PSPH PSPN PTAR1 PTCD2 PTCD3 PTCH1 PTDSS1 PTEN PTGER1 PTGER3 PTGER4 PTGES3 PTGES3L PTGIR PTGR2 PTGR3 PTMA PTOV1 PTP4A1 PTP4A2 PTPA PTPMT1 PTPN18 PTPN2 PTPN7
PTPRA PTPRCAP PTPRE PTPRU PTPRVP PTRH1 PTRH2 PTRHD1 PTS PTTG1 PTTG1IP PUF60 PUM1 PUM2 PUM3 PURA PURB PUS1 PUS10 PUS3 PUS7L PUSL1 PWP2 PXMP2 PXMP4
PYCARD PYCR1 PYCR2 PYCR3 PYGB PYGM PYGO2 PYM1 PYROXD2 PYURF QARS QDPR QPCTL QRFP QRICH1 QSER1 QSOX2 QTGAL QTRT1 R3HDM1 RAB11FIP1 RAB18 RAB1A RAB21 RAB24
RAB27A RAB29 RAB2B RAB33B RAB3A RAB3GAP1 RAB40C RAB43 RAB5A RAB5B RAB5C RAB5IF RAB6A RAB7B RABAC1 RABEPK RABGEF1 RABGGTA RABIF RABL3 RAC1 RAC2 RAC3 RAD17 RAD18
RAD23A RAD50 RAD51 RAD51AP1 RAD51B RAD51D RAD54B RAD54L RAD9A RAD9B RAF1 RALBP1 RALY RAMAC RAMP1 RAN RANBP10 RANBP17 RANBP2 RANBP6 RANGAP1 RAP1GDS1 RAP2A RAP2B RAPGEF6
RAPGEFL1 RARA RARS2 RASD1 RASL10A RASSF5 RASSF7 RAVER1 RB1CC1 RBBP4 RBBP5 RBBP6 RBBP7 RBBP8NL RBCK1 RBIS RBKS RBL1 RBM10 RBM12 RBM12B RBM14 RBM15 RBM15B RBM19
RBM22 RBM25 RBM26 RBM27 RBM3 RBM33 RBM34 RBM38 RBM39 RBM4 RBM42 RBM43 RBM44 RBM45 RBM48 RBM4B RBM5 RBM6 RBM7 RBM8A RBMX RBMXL1 RBP3 RBX1 RC3H2
RCC1 RCC1L RCC2 RCCD1 RCE1 RCHY1 RCL1 RCN2 RCOR1 RDH10 RDH11 RDH13 RDH14 RDH5 RDM1 REC8 RECQL4 RECQL5 REEP2 REEP4 REEP5 RELCH RELT RER1 RESF1
REST RETREG2 RETREG3 RETSAT REV1 REX1BD REXO1 REXO2 RFC4 RFESD RFFL RFT1 RFX1 RFX3 RFX5 RFX7 RGL2 RGS1 RGS9BP RHBDD1 RHBDD3 RHBDL1 RHEBL1 RHOA RHOF
RHOG RHOT2 RIBC1 RIC8A RILP RIMBP3 RIMOC1 RIN1 RING1 RIOK2 RIOX1 RIPOR1 RITA1 RLN3 RMC1 RMDN1 RMDN3 RMI1 RMND5A RMND5B RNASE6 RNASEH1 RNASEH2A RNASEH2B RNASEH2C
RNASEK RNASEL RNASET2 RND1 RNF10 RNF112 RNF113A RNF121 RNF123 RNF135 RNF145 RNF146 RNF149 RNF151 RNF166 RNF168 RNF170 RNF181 RNF20 RNF25 RNF34 RNF38 RNF4 RNF41 RNF43
RNF44 RNF5 RNFT1 RNH1 RNMT RNPC3 RNPS1 RNU11 RNU12 RO60 ROGDI ROM1 ROMO1 ROPN1L RORC RP9 RPA3 RPAIN RPAP2 RPF1 RPF2 RPIA RPL10 RPL10A RPL10L
RPL13 RPL14 RPL15 RPL17 RPL19 RPL21 RPL22L1 RPL23 RPL23A RPL24 RPL27 RPL28 RPL29 RPL30 RPL34 RPL35A RPL36A RPL36AL RPL39 RPL4 RPL41 RPL5 RPL7 RPL7L1 RPL8
RPLP0 RPLP2 RPN2 RPP14 RPP21 RPP38 RPRD1B RPRD2 RPS11 RPS13 RPS14 RPS15A RPS16 RPS2 RPS20 RPS23 RPS24 RPS27L RPS3A RPS4X RPS4Y2 RPS6 RPS6KA4 RPS6KA5 RPS6KB1
RPS6KC1 RPS6KL1 RPS9 RPUSD1 RPUSD2 RPUSD4 RRAGA RRAS RREB1 RRM1 RRM2B RRN3 RRP1 RRP1B RRP36 RRP7A RRP8 RRS1 RSBN1 RSBN1L RSF1 RSL1D1 RSL24D1 RSPH6A RSPH9
RSRC2 RTKN RUFY1 RUMY1 RUNDC1 RUSC1 RUSF1 RUVBL1 RUVBL2 RWDD2A RWDD2B RXFP4 RXRB S100PBP S1PR4 SAC3D1 SACK1D SACK1E SACM1L SAE1 SAFB SAFB2 SAMD1 SAMD10 SAMD14
SAMD4B SAMHD1 SAMM50 SAMTOR SAP18 SAP25 SAP30 SAP30BP SAP30L SAPCD2 SAR1B SARAF SARDH SARNP SARS1 SARS2 SART1 SART3 SASS6 SAXO4 SAXO6 SAYSD1 SBDS SBSN SCAF1
SCAF8 SCAI SCAMP3 SCAMP4 SCAND1 SCARNA13 SCARNA2 SCFD1 SCFD2 SCG5 SCGB3A1 SCIMP SCLY SCN4A SCNM1 SCNN1A SCO1 SCO2 SCRIB SCRN3 SCRT1 SCX SCYL3 SDC3 SDCCAG8
SDE2 SDF2 SDF2L1 SDF4 SDHA SDHAF1 SDHAF2 SDHD SDR39U1 SEBOX SEC11A SEC11C SEC14L1 SEC16A SEC23A SEC23B SEC24A SEC24C SEC31A SEC61A1 SEC61B SEC61G SEC62 SECISBP2 SEH1L
SEL1L SELENBP1 SELENOF SELENOH SELENOI SELENOK SELENOO SELENOS SELENOT SELENOW SELPLG SEMA3G SEMA4D SENP1 SENP5 SENP7 SEPHS2 SEPTIN1 SEPTIN11 SEPTIN2 SEPTIN7 SEPTIN8 SERAC1 SERBP1 SERGEF
SERHL SERINC2 SERINC3 SERINC4 SERINC5 SERP1 SERPINA1 SERPINA10 SERPINA3 SERPINE1 SERTAD1 SERTAD3 SESN2 SET SETD1A SETD3 SETD4 SETD5 SETD6 SETD7 SETDB2 SETX SF1 SF3A3 SF3B1
SF3B2 SF3B3 SF3B4 SF3B5 SF3B6 SFPQ SFT2D3 SFXN2 SFXN3 SFXN4 SGF29 SGMS1 SGO1 SGSM2 SH2B1 SH2B3 SH3BGRL3 SH3BP1 SH3BP5L SH3GL1 SH3YL1 SHC1 SHCBP1L SHD SHISAL1
SHKBP1 SHLD2 SHOC2 SHPRH SHROOM1 SIDT2 SIGMAR1 SIN3A SINHCAF SIPA1 SIPA1L1 SIRAL1 SIRAL2 SIRT4 SIRT6 SIRT7 SIVA1 SIX5 SKA2 SKA3 SKAP2 SKIC8 SKP1 SLBP SLC10A1
SLC10A7 SLC12A6 SLC15A4 SLC16A1 SLC16A10 SLC16A11 SLC16A13 SLC16A5 SLC16A6 SLC16A8 SLC17A9 SLC18A1 SLC19A1 SLC19A2 SLC1A5 SLC1A7 SLC20A1 SLC22A12 SLC22A23 SLC22A5 SLC23A1 SLC23A3 SLC25A1 SLC25A10 SLC25A17
SLC25A2 SLC25A21 SLC25A22 SLC25A25 SLC25A28 SLC25A29 SLC25A3 SLC25A30 SLC25A32 SLC25A36 SLC25A39 SLC25A4 SLC25A42 SLC25A47 SLC25A5 SLC25A51 SLC26A1 SLC26A10P SLC26A2 SLC26A6 SLC29A2 SLC2A1 SLC30A1 SLC30A10 SLC30A5
SLC30A7 SLC30A9 SLC31A1 SLC32A1 SLC33A1 SLC33A2 SLC35A4 SLC35A5 SLC35B1 SLC35C1 SLC35D1 SLC35D2 SLC35E1 SLC35E2A SLC35E3 SLC35H1 SLC37A4 SLC38A10 SLC38A12 SLC38A2 SLC38A6 SLC39A10 SLC39A13 SLC39A3 SLC39A5
SLC39A6 SLC39A7 SLC39A9 SLC3A1 SLC40A1 SLC41A1 SLC43A2 SLC43A3 SLC44A4 SLC45A3 SLC48A1 SLC52A2 SLC5A5 SLC5A6 SLC61A1 SLC66A3 SLC6A9 SLC71A1 SLC75A1 SLC7A1 SLC7A4 SLC7A5 SLC7A6OS SLC9A1 SLC9A8
SLC9D1 SLIRP SLITRK5 SLK SLX1B SLX4IP SLX9 SMAP1 SMARCA5 SMARCAL1 SMARCC1 SMARCC2 SMARCD2 SMC1A SMC2 SMC3 SMC4 SMCR8 SMG1 SMG5 SMG8 SMG9 SMIM1 SMIM13 SMIM15
SMIM17 SMIM24 SMIM3 SMIM5 SMIM7 SMN1 SMNDC1 SMPD2 SMURF2 SNAP29 SNAPC1 SNAPC2 SNAPC4 SNAPC5 SND1 SNED1 SNF8 SNHG10 SNHG11 SNHG3 SNHG4 SNHG8 SNHG9 SNORA16A SNORA17B
SNORA20 SNORA21 SNORA24 SNORA26 SNORA2B SNORA2C SNORA31 SNORA33 SNORA41 SNORA44 SNORA52 SNORA5C SNORA61 SNORA62 SNORA64 SNORA68 SNORA69 SNORA70 SNORA74A SNORA78 SNORA81 SNORD103C SNORD104 SNORD111 SNORD12
SNORD15A SNORD15B SNORD19 SNORD1A SNORD1B SNORD1C SNORD22 SNORD23 SNORD35B SNORD42A SNORD42B SNORD47 SNORD4A SNORD52 SNORD53 SNORD57 SNORD58B SNORD61 SNORD66 SNORD68 SNORD69 SNORD73B SNORD82 SNORD83B SNORD87
SNORD89 SNORD91A SNORD93 SNORD99 SNRNP200 SNRNP35 SNRNP40 SNRNP48 SNRNP70 SNRPA SNRPB SNRPD2 SNRPE SNRPG SNU13 SNUPN SNW1 SNX1 SNX14 SNX17 SNX5 SNX6 SOAT2 SOCS2 SOCS4
SOD1 SOD2 SON SORBS1 SOX12 SOX15 SP1 SP2 SP3 SP4 SP8 SPAG5 SPAG7 SPAG9 SPATA1 SPATA24 SPATA2L SPATA32 SPC24 SPDL1 SPG11 SPG7 SPHK2 SPIB SPIC
SPIDR SPINK7 SPMAP1 SPMIP10 SPN SPNS1 SPNS2 SPNS3 SPOP SPPL2B SPPL3 SPRED1 SPRED2 SPRTN SPRYD7 SPTB SPTSSA SPTY2D1 SQSTM1 SRA1 SRD5A1 SRD5A3 SREBF1 SREBF2 SREK1IP1
SRGAP2 SRM SRP19 SRP54 SRP68 SRP9 SRPK1 SRPK3 SRPRA SRRM1 SRRM2 SRRT SRSF1 SRSF10 SRSF3 SRSF5 SRSF6 SRSF7 SRSF9 SS18 SS18L1 SSBP4 SSMEM1 SSNA1 SSPN
SSR4 SSRP1 SSTR1 SSTR2 SSU72 ST13 ST3GAL1 ST3GAL2 ST3GAL3 ST3GAL4 ST3GAL5 ST6GALNAC1 ST7 ST7L ST8SIA4 STAB1 STAG1 STAM STAR STARD3 STARD4 STARD7 STAT2 STAT3 STAT6
STEEP1 STIL STIM1 STIP1 STK10 STK11 STK11IP STK16 STK17B STK24 STK36 STK40 STKLD1 STMN1 STOML2 STOML3 STPG3 STPG4 STRA13 STRA6 STRADA STRADB STRAP STRIP1 STRN
STRN3 STT3A STT3B STUB1 STX11 STX4 STX5 STXBP3 STXBP4 STYXL1 SUB1 SUCO SUFU SUGCT SUGP1 SUGT1 SULT1A1 SUMF1 SUMF2 SUMO1 SUMO2 SUMO3 SUPT16H SUPT3H SUPT4H1
SUPT5H SUPT6H SUPV3L1 SURF1 SURF2 SURF4 SURF6 SUSD2 SUSD6 SUV39H1 SUV39H2 SUZ12 SWAP70 SWT1 SYCE2 SYF2 SYNCRIP SYNE1 SYNE3 SYNGR4 SYNJ1 SYNJ2BP SYNRG SYTL1 TAB1
TAC4 TACC1 TACC3 TACO1 TADA2B TADA3 TAF1 TAF10 TAF12 TAF13 TAF15 TAF1C TAF1D TAF4 TAF5 TAF5L TAF6L TAF9 TAFAZZIN TAGAP TAGLN2 TAL1 TALDO1 TANGO2 TANGO6
TAOK1 TAOK2 TAP2 TAPBP TAPBPL TAPT1 TARBP1 TARBP2 TARDBP TARS2 TARS3 TAS1R3 TASOR TASP1 TATDN1 TAX1BP3 TBC1D10B TBC1D10C TBC1D13 TBC1D15 TBC1D17 TBC1D22A TBC1D24 TBC1D5 TBC1D7
TBC1D9B TBCB TBCC TBCCD1 TBCE TBK1 TBL2 TBP TBPL1 TBR1 TBX10 TBX6 TBXA2R TCAIM TCEA1 TCEANC2 TCF25 TCF3 TCF4 TCIRG1 TCP1 TCTA TCTN2 TDP1 TDP2
TDRD3 TEC TECPR2 TEDC2 TEFM TEKTIP1 TELO2 TENT2 TENT4A TEP1 TEPSIN TERC TERF1 TERF2IP TET3 TEX19 TEX22 TEX261 TEX30 TEX36 TEX44 TEX9 TFAM TFAP4 TFB2M
TFCP2L1 TFDP1 TFEB TFPT TFR2 TFRC TGDS TGFB1 TGFBR3L TGFBRAP1 TGIF2 TGM1 TGOLN2 TGS1 THADA THAP1 THAP11 THAP2 THAP4 THAP6 THAP7 THBS3 THEM4 THOC1 THOC3
THOC5 THOC6 THOC7 THRA THRAP3 THRB THSD7B THTPA THUMPD1 THUMPD3 TIA1 TIAL1 TIGD3 TIGD5 TIMCC TIMELESS TIMM10B TIMM13 TIMM17A TIMM17B TIMM21 TIMM23 TIMM44 TIMM50 TIMM8A
TIMM8B TIMM9 TIMMDC1 TIMP3 TINF2 TIPARP TIPIN TIPRL TK1 TK2 TKFC TKT TLCD1 TLCD4 TLE3 TLE4 TLK2 TLL2 TLNRD1 TLR9 TM2D3 TM6SF2 TM7SF2 TM9SF1 TM9SF3
TMA7 TMBIM6 TMC6 TMC8 TMCO1 TMCO4 TMCO6 TMED1 TMED10 TMED3 TMED5 TMED7 TMEM106A TMEM107 TMEM11 TMEM116 TMEM119 TMEM121 TMEM123 TMEM126A TMEM126B TMEM127 TMEM129 TMEM131L TMEM138
TMEM143 TMEM144 TMEM145 TMEM147 TMEM14C TMEM150A TMEM161A TMEM167A TMEM167B TMEM175 TMEM179 TMEM183A TMEM185B TMEM186 TMEM190 TMEM191C TMEM192 TMEM198B TMEM200B TMEM208 TMEM209 TMEM210 TMEM219 TMEM222 TMEM223
TMEM230 TMEM235 TMEM238 TMEM240 TMEM258 TMEM260 TMEM263 TMEM267 TMEM270 TMEM33 TMEM38A TMEM41B TMEM42 TMEM43 TMEM52 TMEM59 TMEM62 TMEM64 TMEM67 TMEM68 TMEM69 TMEM70 TMEM79 TMEM80 TMEM82
TMEM86B TMEM87A TMEM88 TMEM89 TMEM91 TMEM97 TMF1 TMOD4 TMPO TMPPE TMPRSS6 TMPRSS9 TMT1A TMTC4 TMUB2 TMX1 TMX3 TMX4 TNFAIP2 TNFAIP8 TNFRSF14 TNFRSF4 TNFSF9 TNK1 TNK2
TNNC2 TNPO2 TNPO3 TNRC6B TNRC6C TNXB TOB1 TOB2 TOE1 TOGARAM1 TOLLIP TOM1 TOM1L2 TOMM20 TOMM34 TOMM40 TOMM5 TOMM6 TONSL TOP2A TOP3A TOPBP1 TOPORS TOR1A TOR1AIP1
TOR1AIP2 TOR1B TOR4A TOX2 TOX4 TP53 TP53INP1 TP53RK TPD52L2 TPK1 TPP1 TPP2 TPR TPRG1L TPRKB TPRN TPSB2 TPT1 TPX2 TRA2A TRA2B TRAK1 TRAK2 TRAM1 TRAP1
TRAPPC1 TRAPPC10 TRAPPC12 TRAPPC13 TRAPPC4 TRAPPC6A TRAPPC6B TRAPPC8 TREML2 TREX1 TRIAP1 TRIB3 TRIM10 TRIM11 TRIM14 TRIM16 TRIM2 TRIM23 TRIM25 TRIM27 TRIM28 TRIM33 TRIM35 TRIM39 TRIM41
TRIM42 TRIM5 TRIM52 TRIM56 TRIM59 TRIM65 TRIM7 TRIM72 TRIM8 TRIM9 TRIP11 TRIP12 TRIP13 TRIR TRMO TRMT10A TRMT11 TRMT1L TRMT44 TRMT5 TRMT6 TRMT61A TRMT61B TRMU TRNAU1AP
TROAP TRPC2 TRPM7 TRPT1 TRPV1 TRPV2 TSACC TSC22D1 TSC22D4 TSEN34 TSG101 TSGA10 TSHZ1 TSLIG1 TSLIG2 TSLIG3B TSN TSNAXIP1 TSPAN31 TSPAN32 TSPAN4 TSPO TSPO2 TSPOAP1 TSPYL1
TSPYL3 TSR1 TSSC4 TSSK4 TSSK6 TST TSTD1 TSTD2 TTC14 TTC16 TTC23 TTC27 TTC29 TTC36 TTC39A TTC9 TTC9B TTC9C TTI2 TTLL12 TTLL3 TTLL5 TTPAL TUBA1C TUBD1
TUBE1 TUBG1 TUBGCP5 TUBGCP6 TUFT1 TUG1 TULP3 TULP4 TUSC2 TUT1 TUT4 TVP23B TWF2 TWIST2 TWNK TXLNA TXN TXN2 TXNDC11 TXNDC12 TXNDC9 TXNL1 TXNL4A TXNL4B TYK2
TYMP TYMS TYW1 TYW2 TYW3 TYW5 U2AF1 U2AF1L4 U2AF2 U2SURP UAP1 UAP1L1 UBA52 UBAC2 UBALD1 UBALD2 UBAP2 UBAP2L UBASH3A UBB UBE2B UBE2C UBE2D3 UBE2E3 UBE2F
UBE2G1 UBE2G2 UBE2I UBE2J2 UBE2K UBE2M UBE2N UBE2Q1 UBE2R2 UBE2S UBE2T UBE2V1 UBE2V2 UBE2W UBE2Z UBE3A UBE4A UBIAD1 UBL5 UBL7 UBN1 UBN2 UBQLN1 UBQLN4 UBR2
UBR4 UBR7 UBTF UBXN4 UBXN6 UBXN8 UCHL3 UCHL5 UCK1 UCK2 UCKL1 UFC1 UFD1 UFL1 UFSP1 UFSP2 UGCG UGGT1 UHRF1 ULK2 ULK3 UNC13D UNC50 UNC5A UNC5CL
UNK UNKL UPF2 UPF3A UPF3B UPP1 UQCC1 UQCC3 UQCC4 UQCC5 UQCC6 UQCR10 UQCR11 UQCRB UQCRC1 UQCRH UQCRQ URGCP URM1 UROS USE1 USHBP1 USP1 USP11 USP14
USP16 USP19 USP21 USP24 USP29 USP34 USP36 USP38 USP39 USP42 USP48 USP5 USP53 USP6NL USP8 USPL1 UTP14A UTP14C UTP18 UTP3 UTP4 UTP6 UTS2R UXS1 UXT
VAC14 VAMP1 VAMP2 VAMP4 VAMP5 VAMP8 VAPA VARS1 VARS2 VASP VAT1 VAV1 VCF1 VCL VCP VCPIP1 VCPKMT VDAC1 VDAC2 VEGFA VEGFB VEZF1 VGLL4 VHL VIPAS39
VKORC1 VKORC1L1 VMA22 VMAC VMP1 VPS11 VPS13B VPS13C VPS16 VPS26B VPS28 VPS29 VPS33A VPS35 VPS45 VPS4B VPS51 VPS72 VPS8 VRK1 VSTM2L VTI1B VWA3A VWCE WAPL
WASF1 WASF2 WASHC4 WBP11 WBP1L WBP2 WBP4 WDFY1 WDHD1 WDR1 WDR12 WDR13 WDR20 WDR24 WDR26 WDR27 WDR36 WDR37 WDR4 WDR43 WDR45B WDR46 WDR48 WDR5 WDR55
WDR5B WDR6 WDR62 WDR73 WDR74 WDR75 WDR76 WDR77 WDR82 WDR83 WDR89 WDR90 WEE1 WFIKKN1 WFIKKN2 WHR1 WIPI2 WNK1 WNK2 WNK4 WRAP53 WRNIP1 WSB1 WTAP WWP2
XKR4 XKR5 XKR6 XPNPEP1 XPNPEP3 XPO1 XPO4 XPO6 XPOT XRCC2 XRCC4 XRCC5 XRCC6 XRN1 XRN2 YARS1 YARS2 YBEY YBX1 YBX3 YDJC YIF1B YIPF3 YJU2 YJU2B
YKT6 YLPM1 YME1L1 YOD1 YPEL3 YRDC YTHDC1 YWHAE YWHAG YWHAQ YWHAZ YY1 ZBED4 ZBTB1 ZBTB11 ZBTB12 ZBTB14 ZBTB2 ZBTB21 ZBTB22 ZBTB25 ZBTB3 ZBTB40 ZBTB41 ZBTB42
ZBTB44 ZBTB45 ZBTB48 ZBTB5 ZBTB6 ZBTB7B ZBTB9 ZC3H10 ZC3H13 ZC3H15 ZC3H4 ZC3H6 ZC3H7A ZC3H8 ZC3HAV1 ZC3HAV1L ZC3HC1 ZCCHC10 ZCCHC14 ZCCHC17 ZCCHC2 ZCCHC3 ZCCHC7 ZCCHC9 ZDHHC11
ZDHHC12 ZDHHC14 ZDHHC16 ZDHHC22 ZDHHC3 ZDHHC4 ZDHHC5 ZDHHC8 ZER1 ZFAND1 ZFAND2A ZFAND3 ZFAT ZFC3H1 ZFP1 ZFP36 ZFP36L1 ZFP36L2 ZFP62 ZFP64 ZFP82 ZFP91 ZFPL1 ZFPM1 ZFR
ZFYVE16 ZFYVE19 ZFYVE26 ZGPAT ZGRF1 ZKSCAN5 ZMAT2 ZMAT5 ZMPSTE24 ZMYM2 ZMYM5 ZMYND11 ZMYND12 ZMYND8 ZNF106 ZNF14 ZNF142 ZNF146 ZNF148 ZNF180 ZNF189 ZNF205 ZNF207 ZNF208 ZNF213
ZNF219 ZNF236 ZNF239 ZNF24 ZNF263 ZNF266 ZNF274 ZNF280D ZNF329 ZNF335 ZNF341 ZNF346 ZNF367 ZNF384 ZNF385A ZNF394 ZNF395 ZNF397 ZNF398 ZNF407 ZNF408 ZNF410 ZNF414 ZNF420 ZNF426
ZNF428 ZNF433 ZNF438 ZNF442 ZNF451 ZNF48 ZNF496 ZNF512B ZNF526 ZNF565 ZNF566 ZNF574 ZNF593 ZNF595 ZNF597 ZNF598 ZNF616 ZNF622 ZNF627 ZNF628 ZNF638 ZNF639 ZNF644 ZNF646 ZNF652
ZNF653 ZNF655 ZNF667 ZNF668 ZNF669 ZNF672 ZNF687 ZNF688 ZNF689 ZNF691 ZNF703 ZNF706 ZNF710 ZNF717 ZNF726 ZNF729 ZNF746 ZNF761 ZNF764 ZNF780A ZNF784 ZNF790 ZNF799 ZNF800 ZNF830
ZNF878 ZNF91 ZNF93 ZNG1A ZNHIT2 ZNRD2 ZNRF2 ZP1 ZPBP ZPBP2 ZPR1 ZRANB2 ZRANB3 ZRSR2P1 ZSCAN10 ZSCAN22 ZSWIM1 ZSWIM3 ZSWIM8 ZSWIM9 ZWILCH ZWINT ZZEF1 ZZZ3

Gene list: POLR2AphosphoS5_G1E_mm9_1
